Meckel's diverticulum
Rattus norvegicus, Rat Genome Database disease ontology annotations

A physical disorder that is characterized by a congenital abnormality characterized by the outpouching or sac formation in the ileum.

Identifier: DOID:9487
Synonyms: Meckel diverticulum; persistent vitelline duct
Parent terms: is a physical disorder; is a Diverticulum; is a Digestive System Abnormalities
Evidence codes: ISO sequence orthology

Genes annotated directly (1):
- Pi4ka (phosphatidylinositol 4-kinase alpha): ISO from ClinVar PMID:25741868
